Organism: Homo sapiens
Source: Harmonizome dataset Kinase Library Serine Threonine Kinome Atlas
Set type: kinase
Association: substrate-kinase associations from high-thorughput phosphoproteomics data
Measurement: protein phosphorylation by PSPA

Genes (100):
- TWIST1 (twist family bHLH transcription factor 1)
- EHBP1L1 (EH domain binding protein 1 like 1)
- GANAB (glucosidase II alpha subunit)
- CTDP1 (CTD phosphatase 1)
- SCAF1 (SR-related CTD associated factor 1)
- NR2C1 (nuclear receptor subfamily 2 group C member 1)
- MACF1 (microtubule actin crosslinking factor 1)
- RCSD1 (RCSD domain containing 1)
- NCOR1 (nuclear receptor corepressor 1)
- REPS1 (RALBP1 associated Eps domain containing 1)
- OSBPL5 (oxysterol binding protein like 5)
- UVRAG (UV radiation resistance associated)
- TASOR (transcription activation suppressor)
- KIF23 (kinesin family member 23)
- PFKFB3 (6-phosphofructo-2-kinase/fructose-2,6-biphosphatase 3)
- SETD2 (SET domain containing 2, histone lysine methyltransferase)
- MAST2 (microtubule associated serine/threonine kinase 2)
- RPH3A (rabphilin 3A)
- ETV1 (ETS variant transcription factor 1)
- SPN (sialophorin)
- GRIN2B (glutamate ionotropic receptor NMDA type subunit 2B)
- CDK12 (cyclin dependent kinase 12)
- LEMD2 (LEM domain nuclear envelope protein 2)
- ANKRD11 (ankyrin repeat domain 11)
- FRMD8 (FERM domain containing 8)
- EHBP1 (EH domain binding protein 1)
- ZBTB11 (zinc finger and BTB domain containing 11)
- PHLPP2 (PH domain and leucine rich repeat protein phosphatase 2)
- BLTP1 (bridge-like lipid transfer protein family member 1)
- RASAL3 (RAS protein activator like 3)
- ATP2B1 (ATPase plasma membrane Ca2+ transporting 1)
- GLI2 (GLI family zinc finger 2)
- PNPLA7 (patatin like domain 7, lysophospholipase)
- RASD2 (RASD family member 2)
- PROX1 (prospero homeobox 1)
- PTPDC1 (protein tyrosine phosphatase domain containing 1)
- RBM34 (RNA binding motif protein 34)
- PRKAG3 (protein kinase AMP-activated non-catalytic subunit gamma 3)
- MICAL3 (microtubule associated monooxygenase, calponin and LIM domain containing 3)
- MTSS2 (MTSS I-BAR domain containing 2)
- PKP1 (plakophilin 1)
- SON (SON DNA and RNA binding protein)
- PRICKLE2 (prickle planar cell polarity protein 2)
- TRIM33 (tripartite motif containing 33)
- USP24 (ubiquitin specific peptidase 24)
- PARP8 (poly(ADP-ribose) polymerase family member 8)
- MVD (mevalonate diphosphate decarboxylase)
- SOX9 (SRY-box transcription factor 9)
- CRTC3 (CREB regulated transcription coactivator 3)
- NADK (NAD kinase)
- PHACTR4 (phosphatase and actin regulator 4)
- MS4A1 (membrane spanning 4-domains A1)
- LYL1 (LYL1 basic helix-loop-helix family member)
- RASGRP2 (RAS guanyl releasing protein 2)
- LMOD1 (leiomodin 1)
- LIMCH1 (LIM and calponin homology domains 1)
- CHMP1A (charged multivesicular body protein 1A)
- DRD3 (dopamine receptor D3)
- ANKRD33B (ankyrin repeat domain 33B)
- RARA (retinoic acid receptor alpha)
- CEP250 (centrosomal protein 250)
- DST (dystonin)
- PHF3 (PHD finger protein 3)
- ILDR1 (immunoglobulin like domain containing receptor 1)
- PHACTR2 (phosphatase and actin regulator 2)
- ETHE1 (ETHE1 persulfide dioxygenase)
- OBSCN (obscurin, cytoskeletal calmodulin and titin-interacting RhoGEF)
- DONSON (DNA replication fork stabilization factor DONSON)
- SIPA1L1 (signal induced proliferation associated 1 like 1)
- ISYNA1 (inositol-3-phosphate synthase 1)
- HNRNPA0 (heterogeneous nuclear ribonucleoprotein A0)
- MINDY4 (MINDY lysine 48 deubiquitinase 4)
- NUMBL (NUMB like endocytic adaptor protein)
- MKNK1 (MAPK interacting serine/threonine kinase 1)
- FHIP1B (FHF complex subunit HOOK interacting protein 1B)
- SNTA1 (syntrophin alpha 1)
- HECW2 (HECT, C2 and WW domain containing E3 ubiquitin protein ligase 2)
- BCAS1 (brain enriched myelin associated protein 1)
- PRKAR1B (protein kinase cAMP-dependent type I regulatory subunit beta)
- CELSR3 (cadherin EGF LAG seven-pass G-type receptor 3)
- UBR5 (ubiquitin protein ligase E3 component n-recognin 5)
- CDC25A (cell division cycle 25A)
- SCLT1 (sodium channel and clathrin linker 1)
- GPR174 (G protein-coupled receptor 174)
- BOD1L1 (biorientation of chromosomes in cell division 1 like 1)
- NUMB (NUMB endocytic adaptor protein)
- RHBDF2 (rhomboid 5 homolog 2)
- PCIF1 (phosphorylated CTD interacting factor 1)
- PCF11 (PCF11 cleavage and polyadenylation factor subunit)
- HSD17B11 (hydroxysteroid 17-beta dehydrogenase 11)
- TESPA1 (thymocyte expressed, positive selection associated 1)
- SYN1 (synapsin I)
- GRIN1 (glutamate ionotropic receptor NMDA type subunit 1)
- SRRM1 (serine and arginine repetitive matrix 1)
- SRRM2 (serine/arginine repetitive matrix 2)
- RSBN1 (round spermatid basic protein 1)
- ARHGAP21 (Rho GTPase activating protein 21)
- TFAP2A (transcription factor AP-2 alpha)
- CLK3 (CDC like kinase 3)
- XPO1 (exportin 1)

Gene list: MAPKAPK3
mitogen-activated protein kinase-activated protein kinase 3. This gene encodes a member of the Ser/Thr protein kinase family. This kinase functions as a mitogen-activated protein kinase (MAP kinase)- activated protein kinase. MAP kinases are also known as extracellular signal-regulated kinases (ERKs), act as an integration point for multiple biochemical signals. This kinase was shown to be activated by growth inducers and stress stimulation of cells. In vitro studies demonstrated that ERK, p38 MAP kinase and Jun N-terminal kinase were all able to phosphorylate and activate this kinase, which suggested the role of this kinase as an integrative element of signaling in both mitogen and stress responses. This kinase was reported to interact with, phosphorylate and repress the activity of E47, which is a basic helix-loop-helix transcription factor known to be involved in the regulation of tissue-specific gene expression and cell differentiation. Alternate splicing results in multiple transcript variants that encode the same protein. [provided by RefSeq, Sep 2011] (NCBI Entrez Gene Database, 7867)
